Gene list: state
Species: Homo sapiens
Database: Harmonizome dataset GeneRIF Biological Term Annotations
Set type: biological term
Association: gene-biological term associations from literature-supported statements describing functions of genes
Measurement: association by literature curation

Genes (1131):
AATF, ABCA12, ABCA4, ABCB1, ABCC5, ABCC8, ABCG2, ABL1, ACACB, ACBD3, ACD, ACE, ACKR1, ACO1, ACP1, ACP5, ACTB, ACTN3, ADA2, ADAM19, ADAM22, ADAMTS13, ADCYAP1, ADCYAP1R1, ADD1,
ADIPOQ, ADIPOR1, ADIPOR2, ADORA2B, ADRA1B, ADRA2A, ADRB1, ADRB2, AFP, AGER, AGRP, AGTR1, AHR, AICDA, AIFM3, AIP, AIRE, AKAP13, AKR1C3, AKT1, ALB, ALDH18A1, ALDH5A1, AMY1A, AMY1B,
AMY1C, ANAPC15, ANGPT2, ANGPTL3, ANKS1B, ANO2, ANO5, ANXA2, ANXA5, APAF1, APC, APLN, APOA1, APOA5, APOB, APOC2, APOE, APOH, APP, AR, ARF1, ARF6, ARG1, ARHGEF6, ARR3,
ARRB1, ARTN, AS3MT, ASPG, ASS1, ATF6, ATM, ATOH1, ATP2A3, ATP2C1, ATR, ATRX, AURKA, AURKB, B2M, B3GAT1, BAD, BAX, BBS10, BCHE, BCL2, BCL2L1, BCL2L11, BDKRB2, BDNF,
BEST1, BEST2, BGLAP, BID, BIRC5, BMP15, BNIP3, BRCA1, BRMS1, BSCL2, BSG, BST1, BST2, BTK, BTLA, BUB1B, C1QTNF1, C1QTNF12, C3, C4BPB, CA2, CA9, CABIN1, CACNA1C, CACNA1E,
CACNA1H, CADPS, CALB1, CALCA, CALM1, CALR, CAMK2G, CAMP, CANT1, CANX, CAPN2, CAPRIN2, CASP3, CASP8, CASP9, CASR, CAST, CAV1, CAV3, CBS, CCL11, CCL19, CCL2, CCN1, CCN2,
CCN5, CCNA2, CCNB1, CCNB2, CCND1, CCND2, CCNE1, CCNT1, CCR2, CD163, CD177, CD1A, CD209, CD24, CD276, CD28, CD34, CD38, CD4, CD40, CD40LG, CD44, CD47, CDC20, CDC42,
CDCA8, CDCP1, CDH1, CDH13, CDH2, CDH23, CDH5, CDK1, CDK12, CDK2, CDK2AP1, CDK5, CDK6, CDKL5, CDKN1A, CDKN1B, CDKN2A, CDKN2D, CEACAM1, CEBPA, CENPE, CES1, CETP, CFB, CFD,
CFH, CFI, CFL2, CFLAR, CFTR, CHEK1, CHGA, CHI3L1, CHIA, CHIT1, CHMP4A, CHMP4B, CHRM2, CHRNA7, CHUK, CIT, CKS1B, CKS1BP7, CLCN5, CLIC1, CLIC4, CMA1, CNR1, CNR2, COIL,
COL15A1, COL1A1, COL1A2, COL2A1, COL4A1, COL6A1, COLEC12, COMMD1, COMT, CORO1A, COX17, COX4I1, CP, CPA2, CPB2, CPLX3, CR2, CREB1, CREBBP, CRP, CRYAA, CRYBA1, CSF1, CSF3, CSH1,
CSNK2A1, CSNK2B, CST3, CTDP1, CTLA4, CTNNA1, CTNNB1, CTSG, CTSH, CTSS, CX3CL1, CX3CR1, CXADR, CXCL8, CXCR2, CYB5R3, CYBA, CYBB, CYGB, CYP11B1, CYP1A2, CYP26A1, CYP2B6, CYP2C9, CYP3A4,
CYTH2, DACT1, DANCR, DAPK1, DCAF17, DDIT3, DDR1, DEAF1, DEDD, DEFB4A, DES, DHRS4, DICER1, DISC1, DKK3, DNAJB11, DNAJB6, DNM1, DNM1L, DNMT1, DNMT3B, DOT1L, DPP3, DPP4, DRD2,
DRD3, DTL, DUOX2, DUSP7, DYNLL1, DYSF, EDN1, EEF2, EFNB3, EGF, EGFR, EGR2, EIF2A, EIF3H, EIF4E, ELN, ENG, ENO2, ENPP1, EOMES, EPAS1, EPCAM, EPHA4, EPHB4, ERBB2,
ERBB3, ERBIN, ERCC1, ERCC3, ERCC6, ERFE, ERG, ERO1A, ERP29, ESCO1, ESR1, ESR2, ESRG, ESRRG, EZH2, EZR, F10, F11, F2, F2R, F3, F5, FAS, FBLN5, FGB,
FGF1, FGF21, FGFR1, FGG, FIS1, FKBP1B, FKRP, FLNA, FLRT1, FLT1, FLT3, FMO3, FN3K, FN3KRP, FOXA1, FOXM1, FOXO3, FOXP3, FPR1, FYN, FZD4, FZD7, G0S2, G6PD, GAB1,
GABBR2, GABRA1, GABRB2, GAK, GATA3, GBA1, GCDH, GCG, GCK, GCLC, GDF2, GDF3, GDF9, GDNF, GET4, GFI1, GH1, GHR, GHRL, GHSR, GIP, GJB2, GLI1, GLRX, GLTP,
GMNN, GNAI1, GOLGA3, GPD1L, GPS2, GPX1, GRB7, GRIK2, GRM1, GRM5, GRN, GSDME, GSK3B, GSTM1, GSTM2, GTF2A1, GTF2A2, GUCY1B1, GZMB, H2AX, H2BC21, HAMP, HBA2, HBB, HBD,
HBE1, HBG2, HCCS, HCRT, HDAC1, HDAC3, HDAC6, HEMK2, HES1, HEY1, HFE, HGF, HIF1A, HINT3, HIPK2, HJV, HLA-A, HLA-B, HLA-DRB1, HLA-E, HLA-G, HMGA1, HMGA2, HMGB1, HMGCR,
HMOX1, HNF1A, HNF4A, HNRNPUL1, HOXA4, HOXA5, HOXA@, HOXB4, HOXC9, HOXD10, HOXD13, HP, HPRT1, HRAS, HRH1, HRH4, HSD11B1, HSD11B2, HSF1, HSF2, HSF4, HSP90AA1, HSPA1A, HSPA8, HSPB1,
HSPB6, HSPD1, HSPE1, HTR4, HTRA2, HTT, HUWE1, IAPP, ICAM1, ICOS, IDH1, IDO1, IFNB1, IFNL1, IGF1, IGF1R, IGFBP2, IKBKE, IL10, IL12A, IL12B, IL12RB2, IL13, IL13RA2, IL18,
IL18R1, IL1A, IL1B, IL1R1, IL1RAP, IL1RN, IL2RA, IL2RG, IL33, IL33R, IL4, IL4R, IL5RA, IL6, INHBB, INS, IPO7, IPO8, IRAK1, ISCA1, ISCA2, ISM1, ITFG1, ITGA1, ITGA2,
ITGA2B, ITGA4, ITGA5, ITGA9, ITGAL, ITGAM, ITGAV, ITGAX, ITGB1, ITGB2, ITGB3, ITGB6, ITPR1, IVD, JAK1, JAK2, JAK3, JAML, JUN, KAT2B, KAT5, KCNA3, KCNA5, KCNH1, KCNH2,
KCNH5, KCNJ11, KCNJ2, KCNK18, KCNK2, KCNMA1, KCNQ1, KDM1A, KDM5A, KHSRP, KIF11, KIF14, KIF17, KL, KLF2, KLF4, KLKB1, KMT2A, KMT5A, KRAS, L1CAM, L1TD1, LALBA, LCK, LEF1,
LEP, LEPR, LETM1, LGALS1, LGALS3, LGALS7, LGALS8, LHCGR, LINC-ROR, LMAN1, LONP1, LPIN1, LPL, LRIG1, LRP8, LRRK1, LRRK2, LTA, LTB4R, LYN, LYZ, MAF1, MALT1, MAOA, MAOB,
MAP1LC3A, MAP2K4, MAP2K6, MAP2K7, MAP3K5, MAP3K7, MAPK1, MAPK10, MAPK14, MAPK3, MAPK8, MAPK9, MAPT, MARCKSL1, MBD1, MBD2, MBD3, MBL2, MDH1, MDM2, MECP2, MED1, MED12, MEFV, MEIS1,
MET, MGAT4A, MGMT, MICA, MIF, MIF4GD, MIR122, MIR125B1, MIR132, MIR155, MIR200A, MIR200B, MIR223, MIR376A1, MLNR, MMP2, MMP3, MMP9, MMS22L, MORF4L1, MPLKIP, MPRIP, MS4A1, MSI1, MSR1,
MSTN, MT-ND1, MTARC2, MTHFR, MTOR, MUC16, MUC5B, MXD4, MYB, MYC, MYCN, MYO3A, MYO7A, MYOT, MYRIP, NAMPT, NANOG, NAT1, NAT2, NCF2, NCK1, NCK2, NCOA1, NCOA3, NCOR1,
NCR3, NCS1, NDC80, NDRG1, NEB, NEDD8, NEFL, NEWENTRY, NF1, NF2, NFE2L2, NFKB1, NFKBIA, NFYA, NGB, NGF, NGFR, NHERF1, NISCH, NLRP7, NME1, NMNAT1, NMRAL1, NOD2, NOS1,
NOS3, NOTCH1, NOTCH4, NOX4, NOX5, NPC1, NPEPPS, NPM1, NPPA, NPPB, NPSR1, NPY, NPY1R, NR1H3, NR2F2, NR3C1, NRAS, NTF3, NTHL1, NTRK2, NTSR1, NUDT5, NUP85, OPRM1, ORAI1,
OSM, OTX2, OXT, OXTR, P2RX4, P2RX7, P2RY12, PABPC1, PACS2, PAEP, PAH, PARK7, PARP1, PAX2, PAX8, PCBP2, PDCD1, PDCD5, PDCD6IP, PDE4B, PDE4D, PDGFB, PDIA2, PDK1, PDK3,
PDLIM5, PDX1, PECAM1, PGK1, PGR, PHF20, PHF8, PIK3CA, PIK3CG, PIN1, PINK1, PITX3, PIWIL1, PKM, PLA2G6, PLA2G7, PLAAT3, PLAT, PLAU, PLAUR, PLCG1, PLEKHA3, PLK1, PLVAP, PML,
PNLIP, PNP, POLB, POLG, POLK, POMC, PON1, PON2, POT1, POU2F1, POU5F1, PPARD, PPARG, PPARGC1A, PPM1D, PPM1L, PPP1R12A, PPP2CA, PPP5C, PRDX2, PRF1, PRG4, PRKAB1, PRKACA, PRKCA,
PRKCQ, PRKCZ, PRKN, PRMT5, PRNP, PROCR, PROS1, PROZ, PRSS1, PRSS3P2, PSEN1, PSENEN, PSG5, PTEN, PTGES, PTGES3, PTGIR, PTGR1, PTH1R, PTP4A1, PTP4A2, PTP4A3, PTPA, PTPN1, PTPN11,
PTPN22, PTPRJ, PTPRU, PTPRZ1, PYY, QPCT, QRFP, RAB1A, RAB23, RAB27A, RAB5A, RAB6B, RABL2A, RABL2B, RAC1, RACK1, RAD51, RAF1, RALA, RAN, RAP1GAP, RARA, RARRES2, RASA1, RASA3,
RASSF1, RASSF2, RBL1, RBP4, RCOR1, RECQL4, RELA, RELN, REPS2, REST, RETN, RETSAT, RFXAP, RGS16, RGS2, RHCE, RHO, RHOA, RHOC, RHOH, RIGI, RING1, RIPK2, RMRP, RNASE1,
RNF146, ROR2, RP2, RPS6, RPS6KA1, RPS6KB1, RUNX1, RUNX2, RYR1, RYR2, S100A14, S100A4, S100P, SACS, SALL2, SCN4A, SCN5A, SCN9A, SCNN1A, SCO1, SCO2, SCRIB, SDHA, SDHAF2, SEC23B,
SEC63, SELP, SEMA3A, SENP8, SEPTIN7, SERPINA1, SERPINA10, SERPINB1, SERPINE1, SERPINF1, SETD2, SETD7, SETP14, SFTPA1, SFTPB, SFTPC, SFTPD, SHBG, SHH, SI, SIRPA, SIRT1, SIRT2, SIX3, SKI,
SKP2, SLC12A7, SLC15A1, SLC16A1, SLC16A4, SLC17A5, SLC18A2, SLC1A1, SLC23A2, SLC24A2, SLC26A5, SLC2A1, SLC31A1, SLC40A1, SLC46A1, SLC4A1, SLC6A3, SLC6A4, SLC7A9, SLC9A5, SMAD2, SMAD4, SMARCA1, SMN1, SNCA,
SNRPB, SOCS1, SOCS3, SOD1, SOD2, SOD3, SOX2, SOX2-OT, SOX9, SP1, SPATA12, SPP1, SPRR1B, SPTA1, SQSTM1, SRC, SREBF1, SRSF1, SRY, SST, SSTR1, SSTR2, SSTR3, SSTR4, SSTR5,
STARD3NL, STAT1, STAT3, STAT5A, STAT6, STH, STIM1, STK11, STK3, STK4, STMN2, STUB1, STX1A, SUB1, SUFU, SUMO1, SUPT6H, SVIL, SYK, SYNGR1, SYVN1, TAF1, TAF4, TAP1, TAP2,
TARDBP, TAS1R2, TBX2, TCF7, TCP1, TCP10L, TDG, TDP1, TERT, TES, TET2, TF, TFAP2C, TFF1, TFF3, TFPI, TFRC, TGFA, TGFB1, TGFB2, TGFBR1, TGFBR2, TGM2, TH, THAP7,
THBD, THBS1, THBS2, TIMM23, TIMP1, TIMP2, TLR2, TLR3, TLR4, TLR7, TNC, TNF, TNFAIP3, TNFRSF10A, TNFRSF10B, TNFRSF11B, TNFRSF14, TNFRSF1A, TNFSF10, TNFSF11, TNFSF14, TNIP1, TNNC1, TNNI3, TNNT2,
TOMM70, TONSL, TOP1, TOR1A, TP53, TP53I3, TPH1, TPM1, TPM2, TPM4, TPO, TREM1, TREM2, TRIM5, TRPC3, TRPM2, TSC1, TSG101, TSHB, TSN, TTF2, TTN, TTR, TUBB3, TUBE1,
TXN, TXNDC17, TXNL1, TXNRD2, TYMP, TYMS, UBE2E1, UBE2J2, UBTF, UGDH, UGP2, UGT1A1, UMPS, UNC13B, UPF1, UROS, USP6, USP7, UTS2, VCAM1, VCAN, VCL, VDAC1, VDR, VEGFA,
VIPR1, VIPR2, VKORC1, VLDLR, VOPP1, VTN, VWF, WAPL, WASF2, WFS1, WNK1, WNT1, WNT3A, WNT4, WNT5A, WWC1, WWOX, XDH, XRCC1, XRCC5, YAP1, YARS1, YES1, YIPF5, YWHAG,
YWHAZ, ZBTB16, ZEB1, ZEB2, ZFP36, ZHX3
